Organism: Homo sapiens
Source: Enrichr library Rummagene signatures
Set type: gene sets mined from supplementary tables of open-access papers
Resource: https://rummagene.com/

Labelled up (15):
- NKX6-2 (NK6 homeobox 2)
- OSTN (osteocrin)
- PIK3R1 (phosphoinositide-3-kinase regulatory subunit 1)
- P2RY14 (purinergic receptor P2Y14)
- CCR10 (C-C motif chemokine receptor 10)
- PDE7A (phosphodiesterase 7A)
- CYP4B1 (cytochrome P450 family 4 subfamily B member 1)
- OLIG3 (oligodendrocyte transcription factor 3)
- SLC25A25 (solute carrier family 25 member 25)
- RASD1 (ras related dexamethasone induced 1)
- TENT5C (terminal nucleotidyltransferase 5C)
- KLF15 (KLF transcription factor 15)
- DDIT4 (DNA damage inducible transcript 4)
- PLCL2 (phospholipase C like 2)
- PAPPA2 (pappalysin 2)

Gene list: PMC9490025-Table 2.XLSX-Up Gene GO-MF-overlapGeneList
Study: PMC9490025
